GO term: ER lumen protein retrieval receptor activity
Species: Xenopus laevis
Database: Gene Ontology annotations
Description: Binding to an endoplasmic reticulum (ER) retention sequence, a short stretch of amino acids found in a protein that acts as a signal to retain the protein within the ER.
Identifier: GO:0046923
Synonyms: endoplasmic reticulum retention sequence binding
Parent terms: is a signal sequence receptor activity
Aspect: molecular function
Evidence codes: IEA electronic annotation; ISS sequence or structural similarity

Genes annotated directly (1):
- kdelr3.S (KDEL endoplasmic reticulum protein retention receptor 3 S homeolog): enables, IEA

Genes annotated directly: enables, ISS; IEA (4):
kdelr2.L, kdelr3.L, kdelr1.S, kdelr1.L
